Relations of Homo sapiens SALL3 in curated interaction databases, through Pathway Commons

SALL3 interacts with CHD4 (BioGRID) [PMID 32744500]; CHD7 (BioGRID) [PMID 21532573]; CRBN (BioGRID) [PMID 30385546]; DNMT3A (BioGRID) [PMID 19139273]; GATA4 (BioGRID) [PMID 35182466]; IFNA4 (IntAct) [PMID 33179750]; IFNG (IntAct) [PMID 33179750]; ING1 (BioGRID) [PMID 33961781]; MAGEA9 (BioGRID) [PMID 33961781]; MAGEA9B (BioGRID) [PMID 33961781]; NANOG (BioGRID) [PMID 26687479]; POU5F1 (BioGRID) [PMID 26687479]; PPIA (BioGRID) [PMID 33961781]; RBBP4 (BioGRID) [PMID 33961781]; S100B (BioGRID) [PMID 33961781]; SALL1 (BioGRID) [PMID 33961781]; SALL4 (BioGRID) [PMID 33961781]; SOX2 (BioGRID) [PMID 21532573]; TEX19 (BioGRID) [PMID 33961781]; VRTN (BioGRID) [PMID 33961781].